NAD+ catabolic process
Dictyostelium discoideum, Gene Ontology annotations

The chemical reactions and pathways resulting in the breakdown of nicotinamide adenine dinucleotide (NAD+), a coenzyme that interconverts with its reduced form, NADH, in many redox and catabolic reactions.

Identifier: GO:0019677
Synonyms: NAD (oxidized) catabolic process; NAD (oxidized) catabolism; NAD (reduced) catabolic process; NAD (reduced) catabolism; NAD breakdown; NAD catabolic process
Parent terms: is a purine nucleotide catabolic process; is a pyridine nucleotide catabolic process; is a NAD+ metabolic process
Aspect: biological process
Evidence codes: IBA biological aspect of ancestor

Genes annotated directly (2):
- DDB_G0285539 (NUDIX hydrolase family protein): involved in, IBA
- DDB_G0272048 (hypothetical protein): involved in, IBA
